Organism: Danio rerio
Source: FishEnrichr library GO Biological Process GeneRIF Predicted zscore
Set type: genes predicted for the term from their co-expression with genes already linked to it

Genes (119):
dhfr, wnt11, vox, foxh1, gdf3, cdx4, arf5, etv4, gpc4, prmt6, sox11b, cdc25b, eif4ebp3l, hes6, prmt5, ryk, lbr, ror2, cnot8, dtl, pias4a, tbx16, bmp7a, mapk14a, cdt1,
sae1, ruvbl1, wdr18, ccne1, snw1, sox19a, sox11a, foxi1, ttk, pcna, actl6a, rap1aa, dvl2, carm1, mych, ddx39ab, szl, esco2, smyd5, ctcf, kri1, nolc1, slc43a1a, plrg1, hdac1,
larp7, stm, smo, elovl7b, aurka, asb11, tbxta, sp5l, bmp2b, ddx27, ccnd1, ncaph, dkc1, akap12b, elavl1a, brd2a, tdgf1, fbl, gar1, etv5b, cyp26a1, sall4, selenoh, vgll4l, her5,
ezh2, snai1a, id1, gspt1l, cdk2, pou5f3, dld, irx7, prim1, chd7, pcdh18b, alcamb, rarab, hcfc1a, prps1a, cxcr4a, sox3, znf703, apela, snu13b, naa10, dhx16, vrtn, tor1, pbx4,
her7, cenpw, atp2b1a, rac1a, leo1, her1, ssrp1a, nipblb, smarca4a, sfrp1a, smad5, nusap1, pip5k1aa, vangl2, ybx1, nucleolin, nop10, gdf9, cdk9

Set: cerebellum morphogenesis (GO:0021587)
